GO term: negative regulation of dopaminergic neuron differentiation
Species: Macaca mulatta
Database: Gene Ontology annotations
Description: Any process that stops, prevents or reduces the frequency, rate or extent of dopaminergic neuron differentiation.
Identifier: GO:1904339
Synonyms: down regulation of dopaminergic neuron differentiation; down-regulation of dopaminergic neuron differentiation; downregulation of dopaminergic neuron differentiation
Parent terms: is a negative regulation of neuron differentiation; is a regulation of dopaminergic neuron differentiation
Regulates: negatively regulates dopaminergic neuron differentiation
Aspect: biological process
Evidence codes: IEA electronic annotation

Genes annotated directly (2):
- SHH (sonic hedgehog signaling molecule): involved in, IEA
- WNT3A (Wnt family member 3A): involved in, IEA
